Organism: Homo sapiens
Source: ChEA3 tissue library, innate immunity
Content: genes co-expressed with the factor in samples of this tissue

Co-expressed genes (300):
CTC-359D24.3 ZNF22 MTUS2 DDX50 RP11-3L10.3 DDX50P2 TAS2R31 CENPVL1 RP11-141O19.1 ENO4 SLC25A14 CNTN6 ZFP82 ZNF766 ZSCAN9 PDZK1P1 RPL21P28 DPY19L2P1 JADE1 RP11-798K23.5 PPP1R1C LZTFL1 PTTG2 MKS1 ETAA1
ASAH2 ZNF14 SP4 CACFD1 RPL12P11 NALCN RP11-627K11.3 POLB RP11-90P5.1 LRIT3 BNIP3P10 RP13-638C3.6 KRT18P40 SMIM8 CTD-2345M20.2 CHAT CTD-2272D18.2 ERICH5 OR11J5P RP11-32P22.1 MS4A8 COX5BP8 RP5-827A12.2 RP11-294C11.10 AF121897.4
RP11-120I21.3 RPL23AP43 RP11-613H2.1 OR1N2 PPY LL22NC03-84E4.13 RARRES2P10 ZNF652P1 AC007327.6 RP11-169K19.1 AC006499.3 RP11-810H18.1 UBE2V2P2 RP11-98H4.4 AC125238.3 RP11-928F19.3 YWHAEP3 AC018442.1 RP11-556O9.4 CARD18 TAS2R40 OCLN RANP8 ART2P C11orf16
ERVV-2 HSPE1P11 KCNJ18 RP11-813P10.1 PPP1R12BP1 GLYATL2 DNAJC19P4 ACP6 STX8P1 SIM1 ZFP1 SNW1 RPS21P1 TRBV8-2 CT476828.11 CT476828.22 RP11-471L13.3 CLEC18A DOCK9 CFAP20DC XXBAC-B562F10.11 MOCS3 OR10AE1P CTC-329H14.1 RP11-57C19.6
RPL13P4 AC243945.1 ZNF555 DNAI1 TENT5B GTF2IP23 FBXO3 LAMTOR5P1 XCR1 RP11-819M15.1 GKAP1 GS1-257G1.1 FRMPD2 KRT8P44 LRRCC1 ATP8A1 BTF3P13 ATP8B5P RP11-324J13.3 RPL5P17 RP1-228P16.7 ZNF682 TRGJP1 L3MBTL3 PDE6D
ZNF763 ALG10 CYCSP42 RPL23AP46 ZNF441 LRIG2 KBTBD7 ZFP14 RP1-149A16.16 SRP68P2 GUCA1B MAP2K1P1 NUDCD2 NUTM2HP HMGN2P11 MTND4LP1 VASH2 ZNF254 TRIM32 RP11-454L9.2 ZNF550 TPM3P6 CRNKL1 SKA2 RAB33B
GSPT2 KRT8P26 DMD DYNC2LI1 CCDC74A ZNF676 RP5-1049G16.4 TCEAL6 SEC61A2 TCTN2 CDH12P2 TM2D3 ZDHHC17 NPHP1 ZNF625 ZNF510 BOLL CCDC74B TTLL1 CNN2P4 ZNF3 CTB-31N19.2 PDIK1L CWC27 RAD51AP1P1
TAF7L CTD-2244C20.1 ZNF611 OFD1 ANKRD26 TMEM239 CUBNP3 HMGB2 UFSP2 ZNF890P ZNF558 CBY3 CETN3 ZNF148 PIPOX MED28 CEP290 TOMM20P2 STMN1 RPAIN AP001052.1 COPS8 ZNF334 SET DOP1A
RPL7P46 RSBN1 PCNX4 FBXO27 ZNF700 C4orf50 MRFAP1L1 GUCY1A1 GTF2IRD2B HNRNPA1P70 OR6K1P ZNF286A WDR49 LHX6 TRIM37 ZNF732 AC018634.9 DUX4L27 MAGEH1 ABHD18 LANCL1 RP11-466C23.5 CCDC186 ASAH2B MATR3
TTC21B EFCAB7 FAM76A CCDC191 HSF2 CADM1 TMC5 ZNF292 RP11-366M4.15 RANBP6 ZFP30 RP11-368M16.3 VBP1 CD200 E2F5 SMU1 GUCY1B1 MRPS31P4 CCNB2P1 ZDHHC8BP TM2D1 SERINC4 ZNF253 NFYB TDRP
ZNF606 CTD-3107M8.2 MTX2 RP1-28C20.1 ZMYM2 RPL21P119 AASDHPPT METTL14 SMC1B GLT8D1 HACE1 VTA1 RPL5P9 SLC12A2 FANCF STXBP4 PAIP2B FDXACB1 RP11-553N16.1 SETBP1 SEPTIN7P2 RP11-707G14.8 CFAP91 PARP2 RBMX
RP11-585F1.8 ARSF CFAP298 RP11-812I20.2 KLHL9 TRGV9 ZNF772 RP11-113K21.1 TCF4 TAFA2 SLC4A10 EGFEM1P ZNF512 ITGA2B ASCC1 FAM234B THEMIS3P AMY1B TXNDC15 IQUB CFAP263 ODF2 IFT172 DYNLL1P7 RP11-351O1.4

Transcription factor: ZNF709 (zinc finger protein 709)
